Human T-cell lymphotrophic virus, type I [HTLV-I]
Homo sapiens, Enrichr library DisGeNET

Set type: genes associated with a disease
Resource: https://www.disgenet.org

Genes (24):
- ATF7IP (activating transcription factor 7 interacting protein)
- CDKN2A (cyclin dependent kinase inhibitor 2A)
- CDKN2D (cyclin dependent kinase inhibitor 2D)
- CNTN2 (contactin 2)
- ERVK-18 (endogenous retrovirus group K member 18)
- ERVK-20 (endogenous retrovirus group K member 20)
- ERVW-1 (endogenous retrovirus group W member 1, envelope)
- ERVW-4 (endogenous retrovirus group W member 4)
- F9 (coagulation factor IX)
- GORASP1 (golgi reassembly stacking protein 1)
- IL15 (interleukin 15)
- IL2 (interleukin 2)
- IL23A (interleukin 23 subunit alpha)
- REG1A (regenerating family member 1 alpha)
- RELA (RELA proto-oncogene, NF-kB subunit)
- ST8SIA4 (ST8 alpha-N-acetyl-neuraminide alpha-2,8-sialyltransferase 4)
- SYT1 (synaptotagmin 1)
- THBS1 (thrombospondin 1)
- TNF (tumor necrosis factor)
- TP53 (tumor protein p53)
- TRBV20OR9-2 (T cell receptor beta variable 20/OR9-2 (non-functional))
- TXN (thioredoxin)
- VAC14 (VAC14 component of PIKFYVE complex)
- WNK1 (WNK lysine deficient protein kinase 1)
